Organism: Homo sapiens
Source: DSigDB
Evidence: kinase inhibitor profiling, Roche panel

Targets (5):
- CDC7 (cell division cycle 7): Ki 0.501187 nM
- DYRK3 (dual specificity tyrosine phosphorylation regulated kinase 3): Ki 7.94328 nM
- CDK8 (cyclin dependent kinase 8): Ki 3.98107 nM
- DYRK1B (dual specificity tyrosine phosphorylation regulated kinase 1B): Ki 7.94328 nM
- MINK1 (misshapen like kinase 1): Ki 7.94328 nM

Compound: Kinome_28
